Relations of Homo sapiens IGL in curated interaction databases, through Pathway Commons

IGL interacts with ALB (BioGRID) [PMID 15174051]; SGTA (BioGRID) [PMID 25416956]; SHTN1 (BioGRID) [PMID 25416956]; UBQLN1 (BioGRID) [PMID 25416956].